Phenylalanine metabolism
Mus musculus, miEAA, KEGG mature

microRNAs (28):
mmu-miR-122-5p mmu-miR-124-3p mmu-miR-135a-5p mmu-miR-135b-5p mmu-miR-145a-5p mmu-miR-199a-5p mmu-miR-2861 mmu-miR-3059-5p mmu-miR-3086-3p mmu-miR-3087-3p mmu-miR-3091-3p mmu-miR-3097-3p mmu-miR-328-3p mmu-miR-329-3p mmu-miR-331-3p mmu-miR-340-5p mmu-miR-3470b mmu-miR-3473b mmu-miR-362-3p mmu-miR-378a-3p mmu-miR-466g mmu-miR-486a-5p mmu-miR-486b-5p mmu-miR-532-3p mmu-miR-574-5p
mmu-miR-590-3p mmu-miR-692 mmu-miR-717
